Organism: Homo sapiens
Source: Harmonizome dataset GO Biological Process Annotations 2025
Set type: biological process
Association: gene-biological process associations from curated gene annotations
Measurement: association by literature curation

Genes (11):
APLNR, EDNRB, GATA6, HEY2, MEF2C, MRTFA, MRTFB, MYOCD, QKI, TBX18, TMEM204

Gene list: smooth muscle cell differentiation
The process in which a relatively unspecialized cell acquires specialized features of a smooth muscle cell; smooth muscle lacks transverse striations in its constituent fibers and are almost always involuntary. (Gene Ontology, GO_0051145)
Link: http://amigo.geneontology.org/amigo/term/GO:0051145
